Gene set: prol1
Species: Homo sapiens
Database: Harmonizome dataset GeneRIF Biological Term Annotations
Description: proline rich, lacrimal 1. This gene encodes a member of the proline-rich protein family. The encoded protein has multiple proposed functions, including roles in pain suppression, penile erection, and protection of the eye surface. The QRFSR pentapeptide, known as opiorphin, is derived from the N-terminal of this protein. Opiorphin inhibits the enkephalin-inactivating peptidases neprilysin and aminopeptidase N, and this activity is thought to reduce sensitivity to painful stimuli by effecting enkephalin-related activation of opioid-dependent pathways. Opiorphin may also act as an anti-depressant. Alternative splicing results in multiple transcript variants. [provided by RefSeq, Nov 2014] (NCBI Entrez Gene Database, 58503)
Set type: biological term
Association: gene-biological term associations from literature-supported statements describing functions of genes
Measurement: association by literature curation

Genes (2):
OPRPN, SMR3A
